# mitochondrial tyrosyl-tRNA aminoacylation

Organism: Schizosaccharomyces pombe
Source: Gene Ontology annotations
Aspect: biological process
Evidence codes: IBA biological aspect of ancestor

The process of coupling tyrosine to tyrosyl-tRNA in a mitochondrion, catalyzed by tyrosyl-tRNA synthetase. In tRNA aminoacylation, the amino acid is first activated by linkage to AMP and then transferred to either the 2'- or the 3'-hydroxyl group of the 3'-adenosine residue of the tRNA.

Genes annotated directly (1):
- SPOM_SPCC576.06C (tyrosine--tRNA (Tyr) ligase): involved in, IBA

Identifier: GO:0070184
Parent terms: is a tyrosyl-tRNA aminoacylation; is a tRNA aminoacylation for mitochondrial protein translation
